Organism: Danio rerio
Source: FishEnrichr library Phenotype GeneRIF Predicted zscore
Set type: genes predicted for the term from their co-expression with genes already linked to it

Genes (116):
- cxcr4a (C-X-C motif chemokine receptor 4a)
- hes3 (hes family bHLH transcription factor 3)
- selenoh (selenoprotein H)
- cyp26a1 (cytochrome P450 family 26 subfamily A member 1)
- ncaph (non-SMC condensin I complex, subunit H)
- asb11 (ankyrin repeat and SOCS box containing 11)
- dkc1 (dyskerin pseudouridine synthase 1)
- tdgf1 (teratocarcinoma-derived growth factor 1)
- ruvbl2 (RuvB-like AAA ATPase 2)
- etv4 (ETS variant transcription factor 4)
- pnn (pinin, desmosome associated protein)
- vangl2 (VANGL planar cell polarity protein 2)
- metap2b (methionyl aminopeptidase 2b)
- ctcf (CCCTC-binding factor (zinc finger protein))
- foxd3 (forkhead box D3)
- nucleolin (nucleolin multifunctional protein)
- aurka (aurora kinase A)
- nxt2 (nuclear transport factor 2-like export factor 2)
- ttk (ttk protein kinase)
- six3b (SIX homeobox 3b)
- otx2a (orthodenticle homeobox 2a)
- lfng (LFNG O-fucosylpeptide 3-beta-N-acetylglucosaminyltransferase)
- sfrp1a (secreted frizzled-related protein 1a)
- alcamb (activated leukocyte cell adhesion molecule b)
- rarab (retinoic acid receptor, alpha b)
- brd2a (bromodomain containing 2a)
- bms1 (BMS1 ribosome biogenesis factor)
- crabp2b (cellular retinoic acid binding protein 2, b)
- vgll4l (vestigial like 4 like)
- hcfc1a (host cell factor C1a)
- sae1 (SUMO1 activating enzyme subunit 1)
- hspb1 (heat shock protein family B (small) member 1)
- cdc6 (cell division cycle 6 homolog (S. cerevisiae))
- her5 (hairy-related 5)
- irx7 (iroquois homeobox 7)
- her1 (hairy-related 1)
- ddx39ab (DExD-box helicase 39Ab)
- tbx16 (T-box transcription factor 16)
- cdc25b (cell division cycle 25B)
- sox11a (SRY-box transcription factor 11a)
- nop10 (NOP10 ribonucleoprotein homolog (yeast))
- hes6 (hes family bHLH transcription factor 6)
- elavl1a (ELAV like RNA binding protein 1a)
- panx1a (pannexin 1a)
- ewsr1a (EWS RNA binding protein 1a)
- ssrp1a (structure specific recognition protein 1a)
- gspt1l (G1 to S phase transition 1, like)
- tfap2a (transcription factor AP-2 alpha)
- ybx1 (Y box binding protein 1)
- slc43a1a (solute carrier family 43 member 1a)
- lhx5 (LIM homeobox 5)
- snai1a (snail family zinc finger 1a)
- snw1 (SNW domain containing 1)
- mych (myelocytomatosis oncogene homolog)
- cdx4 (caudal type homeobox 4)
- leo1 (LEO1 component of Paf1/RNA polymerase II complex)
- snu13b (SNU13 homolog, small nuclear ribonucleoprotein b (U4/U6.U5))
- tfap2c (transcription factor AP-2 gamma (activating enhancer binding protein 2 gamma))
- ddx27 (DEAD-box helicase 27)
- olig4 (oligodendrocyte transcription factor 4)
- kri1 (KRI1 homolog)
- smarca4a (SWI/SNF related BAF chromatin remodeling complex subunit ATPase 4a)
- bmp7a (bone morphogenetic protein 7a)
- ruvbl1 (RuvB-like AAA ATPase 1)
- ccnd1 (cyclin D1)
- dpy30 (dpy-30 histone methyltransferase complex regulatory subunit)
- tp53 (tumor protein p53)
- gsc (goosecoid)
- nipblb (NIPBL cohesin loading factor b)
- arf5 (ADP-ribosylation factor 5)
- rac1a (Rac family small GTPase 1a)
- dld (deltaD)
- nog1 (noggin 1)
- pcdh18b (protocadherin 18b)
- prim1 (DNA primase subunit 1)
- her7 (hairy and enhancer of split related-7)
- pou5f3 (POU domain, class 5, transcription factor 3)
- actl6a (actin like 6A)
- fezf2 (FEZ family zinc finger 2)
- ryk (receptor like tyrosine kinase)
- ajuba (ajuba LIM protein)
- sall4 (spalt-like transcription factor 4)
- fbl (fibrillarin rRNA 2'-O-methyltransferase)
- id1 (inhibitor of DNA binding 1, HLH protein)
- hdac1 (histone deacetylase 1)
- smo (smoothened, frizzled class receptor)
- esco2 (establishment of sister chromatid cohesion N-acetyltransferase 2)
- gdf3 (growth differentiation factor 3)
- polr1d (RNA polymerase I and III subunit D)
- dhx16 (DEAH-box helicase 16)
- bmp2b (bone morphogenetic protein 2b)
- gar1 (GAR1 ribonucleoprotein)
- sox11b (SRY-box transcription factor 11b)
- rbmx (RNA binding motif protein X-linked)
- nom1 (nucleolar protein with MIF4G domain 1)
- gpc4 (glypican 4)
- vox (ventral homeobox)
- rax (retina and anterior neural fold homeobox)
- ror2 (receptor tyrosine kinase-like orphan receptor 2)
- dvl2 (dishevelled segment polarity protein 2)
- mapk14a (mitogen-activated protein kinase 14a)
- arf1 (ARF GTPase 1)
- sox2 (SRY-box transcription factor 2)
- pes1 (pescadillo ribosomal biogenesis factor 1)
- akap12b (A-kinase anchoring protein 12b)
- vrtn (vertebrae development associated)
- noto (notochord homeobox)
- nusap1 (nucleolar and spindle associated protein 1)
- ezh2 (enhancer of zeste 2 polycomb repressive complex 2 subunit)
- cdkn1ca (cyclin dependent kinase inhibitor 1Ca)
- her8a (hairy-related 8a)
- apela (apelin receptor early endogenous ligand)
- stm (starmaker)
- foxi1 (forkhead box i1)
- fzd7b (frizzled class receptor 7b)
- cdt1 (chromatin licensing and DNA replication factor 1)

Gene set: epibranchial field
